# GOBP_COBALT_ION_TRANSPORT

Organism: Mus musculus
Source: MSigDB 2026.2.Mm, GO biological process

cobalt ion transport

Members (5):
- Mmgt2 (membrane magnesium transporter 2)
- Slc11a2 (solute carrier family 11 (proton-coupled divalent metal ion transporters), member 2)
- Slc41a2 (solute carrier family 41, member 2)
- Slc39a8 (solute carrier family 39 (metal ion transporter), member 8)
- Mmgt1 (membrane magnesium transporter 1)

Exact source: GO:0006824
